fusion of virus membrane with host endosome membrane
Sus scrofa, Gene Ontology annotations

Fusion of a virus membrane with a host endosome membrane. Occurs after internalization of the virus through the endosomal pathway, and results in release of the virus contents into the cell.

Identifier: GO:0039654
Synonyms: fusion of virus membrane with host endosomal membrane
Parent terms: is a membrane fusion involved in viral entry into host cell
Aspect: biological process
Evidence codes: IEA electronic annotation

Genes annotated directly (1):
- CTSL (cathepsin L): involved in, IEA
